Organism: Homo sapiens
Source: MSigDB 2026.2.Hs, GO biological process

Members (19):
- CYP4A11 (cytochrome P450 family 4 subfamily A member 11)
- CYP4A22 (cytochrome P450 family 4 subfamily A member 22)
- ALOX15B (arachidonate 15-lipoxygenase type B)
- ALOX12 (arachidonate 12-lipoxygenase, 12S type)
- ELOVL1 (ELOVL fatty acid elongase 1)
- ELOVL3 (ELOVL fatty acid elongase 3)
- PNPLA8 (patatin like domain 8, phospholipase A2)
- ALOX12B (arachidonate 12-lipoxygenase, 12R type)
- ABCD1 (ATP binding cassette subfamily D member 1)
- FADS2 (fatty acid desaturase 2)
- ELOVL5 (ELOVL fatty acid elongase 5)
- FADS1 (fatty acid desaturase 1)
- GSTM2 (glutathione S-transferase mu 2)
- ALOX15 (arachidonate 15-lipoxygenase)
- ELOVL2 (ELOVL fatty acid elongase 2)
- ALOXE3 (arachidonate epidermal lipoxygenase 3)
- GSTA1 (glutathione S-transferase alpha 1)
- CYP2J2 (cytochrome P450 family 2 subfamily J member 2)
- GSTP1 (glutathione S-transferase pi 1)

Gene set: GOBP_LINOLEIC_ACID_METABOLIC_PROCESS
linoleic acid metabolic process
Exact source: GO:0043651
